phosphatidate cytidylyltransferase activity (GO:0004605)
Homo sapiens, miEAA, GO Annotations indirect mature

microRNAs (33):
- hsa-miR-1227-3p
- hsa-miR-1296-3p
- hsa-miR-150-5p
- hsa-miR-15a-5p
- hsa-miR-15b-5p
- hsa-miR-16-5p
- hsa-miR-195-5p
- hsa-miR-198
- hsa-miR-223-3p
- hsa-miR-2355-3p
- hsa-miR-3137
- hsa-miR-320a-3p
- hsa-miR-324-5p
- hsa-miR-335-5p
- hsa-miR-365a-3p
- hsa-miR-365b-3p
- hsa-miR-3662
- hsa-miR-3909
- hsa-miR-432-3p
- hsa-miR-4517
- hsa-miR-4795-5p
- hsa-miR-484
- hsa-miR-494-3p
- hsa-miR-520a-5p
- hsa-miR-525-5p
- hsa-miR-615-5p
- hsa-miR-627-3p
- hsa-miR-6742-5p
- hsa-miR-6749-3p
- hsa-miR-676-3p
- hsa-miR-6832-3p
- hsa-miR-6852-3p
- hsa-miR-7704
